pheochromocytoma/paraganglioma syndrome 1
Danio rerio, Alliance of Genome Resources disease annotations

A paraganglioma characterized by the development of neuroendocrine tumors, usually in adulthood that has material_basis_in heterozygous mutation in the SDHD gene.

Identifier: DOID:0061216
Synonyms: familial paragangliomas, 1; Paragangliomas 1; Paragangliomas, Familial Nonchromaffin, 1; PGL1; PPGL1
Parent terms: is a Hereditary Paraganglioma-Pheochromocytoma Syndromes
Evidence codes: IEA electronic annotation

Associated genes (2):
- sdhda (succinate dehydrogenase complex, subunit D, integral membrane protein a): implicated via orthology, IEA based on SDHD (Hsa)
- sdhdb (succinate dehydrogenase complex, subunit D, integral membrane protein b): implicated via orthology, IEA based on SDHD (Hsa)
